Disease: Hallux Valgus
Species: Homo sapiens
Database: DisGeNET, all sources
UMLS: C0018536
Class: Anatomical Abnormality

Score 0.1 to 0.3 (48):
ACVR1, AEBP1, AKT1, ATP6V1B2, BMP2, BMPR1B, COL1A2, DYRK1A, ELN, ERF, FGFR3, FGFR2, FHL1, GTF2I, HOXD13, KCNH1, LIMK1, MYH3, NONO, PTEN, RBBP8, RFC2, SLC16A2, SRY, TTPA,
TWIST1, CLIP2, GDF5, USP9X, SMC1A, OFD1, TP63, BAZ1B, GTF2IRD1, SF3B4, PRDM5, ATL3, TBL2, CHST11, MLXIPL, SLC29A3, ERMARD, NUP107, TRIM8, ZNF469, SCARF2, B3GALT6, KCTD7

Score below 0.1, mostly text-mined (13):
VDR SLC40A1 AMH TSPO CHRM3 CBLIF GZMM PCOS1 ROM1 TNF TPSG1 DMRTA1 TMEM201
